Organism: Mus musculus
Source: Gene Ontology annotations
Aspect: biological process
Evidence codes: IBA biological aspect of ancestor; IDA direct assay; IEA electronic annotation; IGI genetic interaction; IMP mutant phenotype; ISO sequence orthology

Genes annotated directly (16):
- Sirt2 (sirtuin 2): involved in, ISO
- Id2 (inhibitor of DNA binding 2): acts upstream of or within, IMP (negatively regulates oligodendrocyte differentiation) PMID:11301021
- Hes5 (hes family bHLH transcription factor 5): acts upstream of or within, IMP (negatively regulates oligodendrocyte differentiation) PMID:17006542 | involved in, IDA PMID:12666205
- Tmem98 (transmembrane protein 98): involved in, IMP PMID:30249802
- Dlx2 (distal-less homeobox 2): acts upstream of or within, IGI with Dlx1 (negatively regulates oligodendrocyte differentiation) PMID:17678855; IGI with Dlx1 (negatively regulates oligodendrocyte differentiation) PMID:23042297
- Nf1 (neurofibromin 1): acts upstream of or within, IMP (negatively regulates oligodendrocyte differentiation) PMID:15944386
- Id4 (inhibitor of DNA binding 4): acts upstream of or within, IMP (negatively regulates oligodendrocyte differentiation) PMID:16862533
- Drd3 (dopamine receptor D3): acts upstream of or within, IDA (negatively regulates oligodendrocyte differentiation) PMID:9651217
- Ctnnb1 (catenin beta 1): acts upstream of or within, IMP (negatively regulates oligodendrocyte differentiation) PMID:19503085
- Lingo1 (leucine rich repeat and Ig domain containing 1): acts upstream of or within, IMP (negatively regulates oligodendrocyte differentiation) PMID:15895088
- Bmp4 (bone morphogenetic protein 4): involved in, ISO
- Hes1 (hes family bHLH transcription factor 1): involved in, IDA PMID:12666205; ISO; IEA
- Daam2 (dishevelled associated activator of morphogenesis 2): involved in, IDA PMID:25754822; IBA
- Dusp10 (dual specificity phosphatase 10): involved in, ISO; IEA
- Dlx1 (distal-less homeobox 1): acts upstream of or within, IGI with Dlx2 (negatively regulates oligodendrocyte differentiation) PMID:17678855; IGI with Dlx2 (negatively regulates oligodendrocyte differentiation) PMID:23042297
- Notch1 (notch 1): involved in, IDA PMID:12666205

GO term: negative regulation of oligodendrocyte differentiation
Any process that stops, prevents, or reduces the frequency, rate or extent of oligodendrocyte differentiation.
Identifier: GO:0048715
Synonyms: down regulation of oligodendrocyte differentiation; down-regulation of oligodendrocyte differentiation; downregulation of oligodendrocyte differentiation
Parent terms: is a negative regulation of glial cell differentiation; is a regulation of oligodendrocyte differentiation
Regulates: negatively regulates oligodendrocyte differentiation
